Neuromuscular Superpanel (part 3 of 5)
Homo sapiens, PanelApp Australia gene panels (green: diagnostic grade; amber: borderline; red: low evidence)

Parent terms: is a Neurology and neurodevelopmental disorders

Genes on the panel, continued:
- RAD21: green, (biallelic; Mungan syndrome, MIM# 611376: Barrett esophagus, megaduodenum, cardiac abnormalities) PMID:14638363 PMID:32193685
- BHLHE22: green, (both monoallelic and biallelic; Neurodevelopmental disorder, MONDO:0700092) PMID:39502664
- HADHB: green, (biallelic; Trifunctional protein deficiency MIM#609015) PMID:25778941 PMID:30682426 | amber, (biallelic; Mitochondrial Trifunctional Protein Deficiency 2 with Myopathy and Neuropathy MIM#320300) PMID:37388542 PMID:36063482
- BIN1: green, (biallelic; Centronuclear myopathy 2; OMIM #255200); (both monoallelic and biallelic (but biallelic mutations cause a more severe disease form); Centronuclear myopathy 2 (MONDO: 0009709; MIM#255200)) PMID:17676042 PMID:29950440
- NT5C2: green, (biallelic; Spastic paraplegia 45, autosomal recessive, MIM# 613162; MONDO:0013165) PMID:24482476 PMID:32153630
- NFASC: amber, (biallelic; neurodevelopmental disorder with central and peripheral motor dysfunction, MONDO:0032698) PMID:31501903
- DYSF: green, (biallelic; Myopathy, distal, with anterior tibial onset, 606768; Miyoshi muscular dystrophy 1, 254130) PMID:23243261; (biallelic; Muscular dystrophy, limb-girdle, type 2B 253601; Myopathy, distal, with anterior tibial onset  606768) PMID:32978841 PMID:27602406; (unknown)
- SGPL1: amber, (biallelic; RENI syndrome (MIM#617575)) PMID:28077491 PMID:28165339
- IFIH1: green, (monoallelic; Aicardi-Goutieres syndrome 7 MIM#615846) PMID:25243380 PMID:31427910
- POMT2 (protein O-mannosyltransferase 2): green, (unknown); (biallelic; Muscular dystrophy-dystroglycanopathy (congenital with brain and eye anomalies), type); (biallelic; Muscular dystrophy-dystroglycanopathy (congenital with brain and eye anomalies), type A, 2, MIM# 613150) PMID:19138766
- COMP: amber, (monoallelic; Epiphyseal dysplasia, multiple, 1	MIM#132400) PMID:20508815 PMID:14684695
- IDS: green, (x-linked; Mucopolysaccharidosis II, MIM#	309900)
- KIF1C: green, (biallelic; Spastic ataxia 2, autosomal recessive, 611302; Spastic ataxia 2, autosomal recessive) PMID:24482476 PMID:24319291
- TBK1: green, (monoallelic; Amyotrophic lateral sclerosis 4 (MIM#616439; MONDO:0011223)) PMID:20301623 PMID:25803835
- TRPV4 (transient receptor potential cation channel subfamily V member 4): green, (monoallelic; Hereditary motor and sensory neuropathy, type IIc, MIM# 606071; Neuronopathy, distal hereditary motor, type VIII, MIM# 600175); (monoallelic; Neuronopathy, distal hereditary motor, autosomal dominant 8, MIM# 600175) | red, (monoallelic; Spinal muscular atrophy, distal, congenital nonprogressive, 600175)
- XRCC1: green, (biallelic; Spinocerebellar ataxia, autosomal recessive 26 MIM#617633) PMID:28002403 PMID:29472272
- KIDINS220: green, (monoallelic; Spastic paraplegia, intellectual disability, nystagmus, and obesity, MIM# 617296; MONDO:0015007) PMID:27005418 PMID:29667355; (biallelic; Ventriculomegaly and arthrogryposis, MIM# 619501; cerebral ventriculomegaly) PMID:33205811 PMID:28934391
- NRCAM: green, (biallelic; neurodevelopmental disorder with neuromuscular and skeletal abnormalities, MONDO:0859236) PMID:36606341 PMID:35108495
- ABCA1: green, (biallelic; Tangier Disease (MONDO:0008783; MIM#205400)) PMID:29582519 PMID:4165386
- MCM3AP: green, (biallelic; Peripheral neuropathy, autosomal recessive, with or without impaired intellectual development, 618124) PMID:24123876 PMID:28633435
- SCN9A (sodium voltage-gated channel alpha subunit 9): green, (both monoallelic and biallelic; Erythermalgia, primary, MIM# 133020; Insensitivity to pain, congenital, MIM# 243000)
- TRIM72: red, (biallelic; Limb girdle muscular dystrophy MONDO:0016971, TRIM72-related) PMID:40804694
- CPOX: green, (monoallelic; Coproporphyria, MIM#121300; Harderoporphyria, MIM#121300)
- ARSI: red, (biallelic; Childhood onset spastic paraplegia) PMID:24482476
- ERGIC1: green, (biallelic; Arthrogryposis multiplex congenita 2, neurogenic type; OMIM #	208100) PMID:28317099 PMID:34037256
- ATM: amber, (biallelic; Ataxia-telangiectasia, MIM#208900; Childhood-onset progressive ataxia, conjunctival telangiectasia, sensory axonal neuropathy, chorea and dystonia, immunodefici) PMID:32259893 PMID:20301790
- PNPT1: green, (both monoallelic and biallelic; combined oxidative phosphorylation defect type 13, MONDO:0013977; spinocerebellar ataxia type 25, MONDO:0012103) PMID:39924761 PMID:39899068
- MEGF10: green, (biallelic; MEGF10-Related Myopathy MONDO:0013731) PMID:22101682 PMID:22371254
- TTPA: green, (biallelic; Ataxia with isolated vitamin E deficiency MIM#277460) PMID:27604308 PMID:7719340
- FAT3: amber, (biallelic; Peripheral neuropathy MONDO:0005244, FAT3-related) PMID:41937739 PMID:35853984
- SLC25A20: green, (biallelic; Carnitine-acylcarnitine translocase deficiency MIM#212138) PMID:24088670
- DHX16: green, (monoallelic; Neuromuscular disease and ocular or auditory anomalies with or without seizures (MIM#618733; MONDO:0032890)) PMID:36211162 PMID:37664979
- ABCD1: green, (x-linked; Adrenoleukodystrophy, MIM#	300100); (x-linked; Adrenomyeloneuropathy, adult (MIM#300100); Adrenomyeloneuropathy, spastic paraparesis, adrenal insufficiency, axonal sensory-motor neuropathy, sphincter disturb) PMID:20301491
- PABPN1: green, (both monoallelic and biallelic; oculopharyngeal muscular dystrophy MONDO:0008116) PMID:19080757 PMID:33805441
- EXOSC3 (exosome component 3): amber, (biallelic; Pontocerebellar hypoplasia, type 1b; dHMN/dSMA); (biallelic; Pontocerebellar hypoplasia, type 1b; Complicated hereditary spastic paraplegia) PMID:25149867 PMID:23975261 | red, (biallelic; Pontocerebellar hypoplasia, type 1B, MIM# 614678) PMID:23284067; (biallelic; congenital myopathy MONDO:0019952) PMID:30025162 PMID:38982518
- CRLF1: green, (biallelic; Cold-induced sweating syndrome 1, MIM#272430) PMID:12509788 PMID:17436251
- SLC25A46: green, (biallelic; Neuropathy, hereditary motor and sensory, type VIB, MIM#	616505; Pontocerebellar hypoplasia, type 1E, MIM# 619303) PMID:26168012 PMID:27543974
- PEX26: amber, (biallelic; Peroxisome biogenesis disorder 7A (Zellweger) MIM#614872)
- USP14 (ubiquitin specific peptidase 14): red, (biallelic; Syndromic disease MONDO:0002254, USP14-related; Distal arthrogryposis, corpus callosum anomalies, and dysmorphic features)
- DGUOK: green, (biallelic; Mitochondrial DNA depletion syndrome 3 (hepatocerebral type), MIM# 251880; Portal hypertension, noncirrhotic, 1, MIM# 617068); (biallelic; Mitochondrial DNA depletion syndrome 3 (hepatocerebral type), MIM# 251880; Portal hypertension, noncirrhotic, 1, MIM# 617068) PMID:11687800 PMID:12874104
- PEX14: amber, (biallelic; Peroxisome biogenesis disorder 8A (Zellweger) MIM#614876)
- ALG2: green, (biallelic; Myasthenic syndrome, congenital, 14, with tubular aggregates, 616228) PMID:23404334 PMID:24461433
- DDHD1: green, (biallelic; Hereditary spastic paraplegia 28, MONDO:0012256)
- MT-TC: amber, (mitochondrial; Mitochondrial disease (MONDO:0044970), MT-TC-related) PMID:8829635 PMID:9185178
- SBF1: green, (biallelic; Charcot-Marie-Tooth disease, type 4B3 , MIM#615284; MONDO:0014117) PMID:23749797 PMID:23749797
- SPG7: green, (biallelic; Spastic paraplegia 7, autosomal recessive, MIM#	607259) PMID:22571692; (biallelic; Spastic paraplegia 7, autosomal recessive MIM#607259) PMID:16765570 PMID:19364936 | red, (biallelic; hereditary spastic paraplegia 7, MONDO:0011803) PMID:35348942 PMID:38549004
- SS18L1: amber, (monoallelic; amyotrophic lateral sclerosis (MONDO:0004976)) PMID:25888396 PMID:24360741
- SLC1A4: green, (biallelic; Spastic tetraplegia, thin corpus callosum, and progressive microcephaly, 616657; MONDO:0014725) PMID:25930971 PMID:26138499
- VAPB: green, (monoallelic; Spinal muscular atrophy, late-onset, Finkel type (MIM# 182980); Amyotrophic lateral sclerosis 8) PMID:20301623 PMID:15372378; (monoallelic; Spinal muscular atrophy, late-onset, Finkel type, MIM# 182980) PMID:15372378 PMID:32162544
- UNC50: amber, (biallelic; arthrogryposis multiplex congenita MONDO:0015168; congenital myasthenic syndrome MONDO:0018940) PMID:33820833 PMID:29016857; (biallelic; Arthrogryposis multiplex congenita MONDO:0015168) PMID:29016857 PMID:33820833
- MT-TY: green, (mitochondrial; Mitochondrial disease (MONDO:0044970), MT-TY-related) PMID:11071502 PMID:11756614
- DEGS1: green, (biallelic); (biallelic; leukodystrophy, hypomyelinating, 18, MONDO:0032730) PMID:37890668 PMID:36951944
- FGFR2: green, (monoallelic; Antley-Bixler syndrome without genital anomalies or disordered steroidogenesis, MIM# 207410)
- CYP27A1: green, (biallelic; Cerebrotendinous xanthomatosis MIM#213700) PMID:2019602; (biallelic; Cerebrotendinous xanthomatosis, 213700; MONDO:0008948)
- FBXO7: green, (biallelic; Parkinson disease 15, autosomal recessive MIM#260300) PMID:18513678 PMID:19038853
- CLDN11: amber, (monoallelic; leukodystrophy, hypomyelinating, 22, MONDO:0025701) PMID:33313762
- SACS: green, (biallelic; Charlevoix-Saguenay spastic ataxia (MONDO:0010041; MIM#270550)) PMID:20301432 PMID:20876471; (biallelic; Spastic ataxia, Charlevoix-Saguenay type, MIM@	270550)
- AP4M1: green, (biallelic; Spastic paraplegia 50, autosomal recessive, 612936) PMID:19559397 PMID:21937992
- CLCC1: amber, (monoallelic; amyotrophic lateral sclerosis MONDO:0004976) PMID:37916886 PMID:37142673
- SLC2A1: green, (both monoallelic and biallelic; GLUT1 deficiency syndrome 1, infantile onset, severe, MIM# 606777; Developmental delay)
- SCN10A: green, (monoallelic; Episodic pain syndrome, familial, 2, MIM# 615551) PMID:23115331 PMID:33775738
- TBX22: red, (unknown; Cleft palate with ankyloglossia, MIM# 303400)
- RIPK4 (receptor interacting serine/threonine kinase 4): green, (biallelic; Popliteal pterygium syndrome, Bartsocas-Papas type, MIM# 263650) PMID:28940926 PMID:22197489
- GAN: green, (biallelic; Giant axonal neuropathy-1, MIM# 256850) PMID:11062483; (biallelic; Giant axonal neuropathy-1, MIM#	256850) PMID:26381321 PMID:11062483
- MT-TD: green, (mitochondrial; Mitochondrial disease (MONDO:0044970), MT-TD-related) PMID:9811342 PMID:10488907
- GBF1: green, (monoallelic; Charcot-Marie-Tooth disease, dominant intermediate A, MIM# 606483; Axonal Neuropathy) PMID:32937143
- SLC52A2: green, (biallelic; Brown-Vialetto-van Laere syndrome 2 (BVVLS2) (MONDO:0013867)) PMID:22740598 PMID:24253200; (unknown); (biallelic; Brown-Vialetto-van Laere syndrome 2 MONDO:0013867) PMID:29193829 PMID:31868069
- CSMD1: green, (biallelic; complex neurodevelopmental disorder MONDO:0100038)
- FLAD1 (flavin adenine dinucleotide synthetase 1): green, (biallelic; Lipid storage myopathy due to flavin adenine dinucleotide synthetase deficiency MIM#255100) PMID:34454814 PMID:34718578
- CIAO1: green, (biallelic; Multiple mitochondrial dysfunctions syndrome 10, MIM#620960) PMID:38411040 PMID:38196629
- PGBD5: green, (biallelic; Neurodevelopmental disorder with seizures, hypotonia, and variable spasticity, MIM#	621482) PMID:41533792
- AMACR: green, (biallelic; Alpha-methylacyl-CoA racemase deficiency (MIM#614307); Retinopathy, myelopathy, axonal or SNCV neuropathy, elevated phytanic and pristanic acids) PMID:36108118 PMID:10655068 | red, (biallelic; rhabdomyolysis) PMID:20921516
- COL6A3: green, (both monoallelic and biallelic; Bethlem myopathy, MIM#158810; Ullrich congenital muscular dystrophy, MIM#254090) PMID:15689448; (unknown); (both monoallelic and biallelic (but biallelic mutations cause a more severe disease form); Bethlem myopathy 1 MIM#158810; Ullrich congenital muscular dystrophy 1 MIM#254090) PMID:20301676 PMID:26004199
- TRAPPC11: green, (biallelic; Muscular dystrophy, limb-girdle, type 2S, 615356) PMID:23830518 PMID:26322222; (biallelic; Muscular dystrophy, limb-girdle, autosomal recessive 18 (MIM#615356)) PMID:23830518 PMID:26322222
- DOK7: green, (biallelic; Fetal akinesia deformation sequence 3, MIM# 618389; Myasthenic syndrome, congenital, 10, MIM# 254300) PMID:19261599 PMID:31880392; (biallelic; Myasthenic syndrome, congenital, 10	254300) PMID:31453852 PMID:32360404; (biallelic; Myasthenic syndrome, congenital, 10, 254300; Myasthenia, limb-girdle, familial) PMID:16917026 PMID:18626973
- RBMX: amber, (x-linked; Amyotrophic lateral sclerosis MONDO:0004976, RBMX-related) PMID:39263607
- SQSTM1: amber, (monoallelic; myopathy, distal, with rimmed vacuoles MONDO:0014945; multisystem proteinopathy) PMID:29599744 PMID:26208961; (monoallelic; Frontotemporal dementia and/or amyotrophic lateral sclerosis 3	MONDO:0014640)
- GRID2: red, (monoallelic; Complicated spastic paraplegia) PMID:24122788
- ATP13A2: green, (biallelic; Kufor-Rakeb syndrome MONDO:0011706) PMID:40028680 PMID:30992063; (biallelic; Spastic paraplegia 78, autosomal recessive, 617225; Kufor-Rakeb syndrome, 606693 AR) PMID:27217339 PMID:28137957
- PLEKHG5: green, (biallelic; hereditary peripheral neuropathy MONDO:0020127, PLEKHG5-related) PMID:17564964 PMID:23777631 | red, (biallelic; Spinal muscular atrophy, distal, autosomal recessive, 4, MIM# 611067) PMID:17564964
- GDAP2: green, (biallelic; spinocerebellar ataxia, autosomal recessive 27, MONDO:0032706) PMID:40469082 PMID:32437512
- FXN: green, (biallelic; Friedreich ataxia, MIM#	229300); (biallelic; Friedreich ataxia, 229300)
- MED25: red, (biallelic; Charcot-Marie-Tooth disease, type 2B2	MIM#605589) PMID:19290556 PMID:30039206
- TARDBP: green, (monoallelic; Amyotrophic lateral sclerosis 10, with or without FTD; Frontotemporal lobar degeneration, TARDBP-related (MIM#612069) PMID:20301761 PMID:18309045
- KLHL40: green, (biallelic; Nemaline myopathy 8, autosomal recessive, MIM# 615348) PMID:23746549; (biallelic; Nemaline myopathy 8, autosomal recessive, MIM# 615348) PMID:23746549 PMID:24960163
- CHRNE (cholinergic receptor nicotinic epsilon subunit): green, (both monoallelic and biallelic; Myasthenic syndrome, congenital, 4B, fast-channel, 616324; Myasthenic syndrome, congenital, 4C, associated with acetylcholine receptor deficiency, 608931) PMID:8755487 PMID:8957026 | amber, (biallelic; Congenital myasthenic syndrome 4, MONDO:1040021) PMID:33193787
- TTC19: green, (biallelic; Mitochondrial complex III deficiency, nuclear type 2, MIM#615157) PMID:40946707 PMID:37927170
- AMPD1: red, (biallelic; Myopathy due to myoadenylate deaminase deficiency 615511; Rhabdomyolysis)
- TTN: green, (biallelic; dilated cardiomyopathy; Distal myopathy); (biallelic; TTN-related myopathy MONDO:0100175) PMID:38429495 PMID:38982518; (both monoallelic and biallelic; TTN-related myopathy, MONDO:0100175; TTN-related myopathy, dominant-negative TTNsv, MONDO:1060225) PMID:24105469 PMID:31660661 | red, (biallelic; Congenital titinopathy; exercise intolerance) PMID:31353864
- PRPH: amber, (both monoallelic and biallelic; Hereditary motor and sensory neuropathy MONDO:0015358, PRPH-related) PMID:20363051 PMID:15322088; (both monoallelic and biallelic; {Amyotrophic lateral sclerosis, susceptibility to}, 105400) PMID:20363051 PMID:15322088
- EMD: green, (x-linked; Emery-Dreifuss muscular dystrophy 1, X-linked, MIM#310300) PMID:26247046 PMID:34026875; (x-linked; Emery-Dreifuss muscular dystrophy 1, X-linked 310300) PMID:21697856 PMID:31802929; (x-linked; Emery-Dreifuss muscular dystrophy 1, X-linked	310300) PMID:31802929
- HK1: green, (biallelic; Neuropathy, hereditary motor and sensory, Russe type, MIM#605285) PMID:19536174 PMID:26822750
- ACTG2: green, (monoallelic; Visceral myopathy, 155310; Megacystis-microcolon-intestinal hypoperistalsis syndrome 5, MIM# 619431) PMID:24676022 PMID:26647307
- OPTN: green, (both monoallelic and biallelic (but biallelic mutations cause a more severe disease form); Amyotrophic lateral sclerosis 12 with or without frontotemporal dementia (MONDO: 0013264, MIM#613435)) PMID:20428114 PMID:31838784
- TNNT1: green, (both monoallelic and biallelic; Nemaline myopathy 5 MONDO:0011539; Nemaline myopathy MONDO:0018958) PMID:10952871 PMID:32994279; (biallelic; Nemaline myopathy 5, Amish type, MIM# 605355) PMID:10952871 PMID:32994279 | amber, (biallelic; Nemaline myopathy 5, Amish type	MIM#605355) PMID:31970803
- WARS1 (tryptophanyl-tRNA synthetase 1): amber, (monoallelic; Neuronopathy, distal hereditary motor, type IX, MIM#617721) PMID:28369220 PMID:31321409
- DTNA: green, (monoallelic; Muscular dystrophy, MONDO:0020121, DTNA-related)
- PPP3CA: green, (monoallelic; Arthrogryposis, cleft palate, craniosynostosis, and impaired intellectual development, OMIM #618265)
- ADAR: green, (biallelic; Aicardi-Goutieres syndrome 6, 615010 autosomal recessive)
- PRNP: green, (monoallelic; Prion diseases; peripheral neuropathy) PMID:31953922 PMID:31907995
- MT-TS1: green, (mitochondrial; Mitochondrial disease (MONDO:0044970), MT-TS1-related) PMID:7669057 PMID:9778262
- AHCY: green, (biallelic; Hypermethioninemia with deficiency of S-adenosylhomocysteine hydrolase MIM#613752) PMID:28779239 PMID:15024124
- CHKB: green, (biallelic; Muscular dystrophy, congenital, megaconial type, MIM# 602541) PMID:21665002 PMID:23692895 | amber, (biallelic; megaconial type congenital muscular dystrophy MONDO:0011246; recurrent rhabdomyolysis) PMID:26782016 PMID:37011121; (biallelic; megaconial type congenital muscular dystrophy MONDO:0011246; CHKB-Related Muscular Dystrophy) PMID:37011121
- HADHA (hydroxyacyl-CoA dehydrogenase trifunctional multienzyme complex subunit alpha): green, (biallelic; LCHAD deficiency MIM#609016; Mitochondrial trifunctional protein deficiency MIM#609015) PMID:8871579 PMID:23868323; (biallelic; LCHAD deficiency MIM#609016; Trifunctional protein deficiency MIM#609015) PMID:25778941 PMID:7811722
- PIGG: green, (biallelic; PIGG-related hereditary neuropathy MONDO:0002316) PMID:41744056 PMID:39444079
- GJB3: red, (HMSN; erythrokeratodermia variabilis, hearing impairment and peripheral neuropathy)
- DRP2: green, (x-linked; Peripheral neuropathy, MONDO:0005244, DRP2-related) PMID:22764250 PMID:26227883
- HSPB8: green, (monoallelic; HMSN, dHMN/dSMA; Neuropathy, distal hereditary motor, type IIA, 158590) PMID:15122253 PMID:15565283; (monoallelic; Myopathy, myofibrillar, 13, with rimmed vacuoles, MIM# 621078; autosomal dominant distal axonal motor neuropathy-myofibrillar myopathy syndrome MONDO:0018773) PMID:32165108 PMID:26718575
- MYH11: green, (both monoallelic and biallelic; Visceral myopathy 2, MIM# 619350; Megacystis-microcolon-intestinal hypoperistalsis syndrome 2, MIM#	619351) PMID:31044419 PMID:31427716
- LDB3: green, (monoallelic; myofibrillar myopathy 4 MONDO:0012277) PMID:24668811 PMID:27546599
- ATRX: green, (x-linked; ATR-X-related syndrome MONDO:0016980) PMID:16688741 | amber, (x-linked; Alpha-thalassemia/mental retardation syndrome, MIM# 301040) PMID:20301622
- IQGAP3 (IQ motif containing GTPase activating protein 3): red, (monoallelic; Hereditary neuropathy, MONDO:0020127, IQGAP3-related) PMID:32341455
- TRIM2: green, (biallelic; Charcot-Marie-Tooth disease, type 2R, MIM# 615490; MONDO:0014208) PMID:23562820 PMID:25893792
- HARS2: red, (biallelic; Perrault syndrome 2, MIM#614926)
- COL6A2: green, (both monoallelic and biallelic (but biallelic mutations cause a more severe disease form); Bethlem myopathy 1 MIM#158810; Ullrich congenital muscular dystrophy 1 MIM#254090) PMID:20301676; (unknown)
- PACSIN3: amber, (biallelic; Congenital myopathy 27, MIM# 621343) PMID:38637313
- MMACHC: green, (biallelic; methylmalonic aciduria and homocystinuria type cblC, MONDO:0010184) PMID:35109910 PMID:33324334; (biallelic; methylmalonic aciduria and homocystinuria type cblC, MONDO:0010184) PMID:35359513 PMID:31203424
- TBCD: green, (biallelic; ENCEPHALOPATHY, PROGRESSIVE, EARLY-ONSET, WITH BRAIN ATROPHY AND THIN CORPUS CALLOSUM) PMID:27666370 PMID:27666374
- VWA1: green, (biallelic; Neuronopathy, distal hereditary motor, autosomal recessive 7, MIM#	619216) PMID:33459760 PMID:33693694
- SMCHD1: green, (monoallelic; Facioscapulohumeral muscular dystrophy MONDO:0001347) PMID:20301616
- PHGDH: green, (biallelic; Neu-Laxova syndrome 1, MIM#	256520) PMID:25913727
- PEX2: amber, (biallelic; Peroxisome biogenesis disorder 5A (Zellweger) - MIM#614866)
- CFL2: green, (biallelic; Nemaline myopathy 7 (MONDO:0012538; MIM#610687)) PMID:17160903 PMID:22560515
- RAB3GAP2: green, (biallelic; Martsolf syndrome	212720)
- STIM1: green, (monoallelic; Myopathy, tubular aggregate, 1 (MIM#160565); Stormorken syndrome	(MIM#185070)) PMID:31448844; (monoallelic; tubular aggregate myopathy MONDO:0008051) PMID:38982518 PMID:31448844; (monoallelic; Myopathy, tubular aggregate, 1 160565; Stormorken syndrome 185070) PMID:23332920 PMID:31448844
- DCTN1: green, (monoallelic; Neuronopathy, distal hereditary motor, type 7B, MONDO:0011879) PMID:12627231 PMID:15326253; (monoallelic; Perry syndrome, MONDO:0008201)
- JPH1 (junctophilin 1): green, (biallelic; Congenital myopathy 25, MIM# 620964) PMID:39209426
- ACTL6B (actin like 6B): green, (biallelic; developmental and epileptic encephalopathy, 76, MONDO:0032768) PMID:31031012
- B3GALT6: amber, (biallelic; Al-Gazali syndrome, OMIM #609465)
- SMDT1: amber, (biallelic; Mitochondrial disease, MONDO:0044970, SMDT1-related) PMID:37454773
- TUBB3: green, (monoallelic; Fibrosis of extraocular muscles, congenital, 3A (MIM#600638); Neuropathy) PMID:20074521 PMID:34652576
- TNPO3: green, (monoallelic; Muscular dystrophy, limb-girdle, autosomal dominant 2, 608423) PMID:23667635 PMID:23543484
- PSMC3: amber, (biallelic; Deafness, cataract, impaired intellectual development, and polyneuropathy, MIM#619354) PMID:32500975
- FXR1: green, (biallelic; Congenital myopathy 9B, proximal, with minicore lesions (MIM#618823; MONDO:0032937)) PMID:30770808 PMID:35393337
- SUCLA2: green, (biallelic; Mitochondrial DNA depletion syndrome 5 (encephalomyopathic with or without methylmalonic aciduria) 612073) PMID:15877282 PMID:17287286 | amber, (biallelic; Mitochondrial DNA depletion syndrome 5 (encephalomyopathic with or without methylmalonic aciduria) (MONDO:0012791; MIM#612073)) PMID:20301762 PMID:35235001
- NDUFS6: green, (biallelic; peripheral neuropathy MONDO:0020127) PMID:41683799 PMID:38549004
- ATP1A3: green, (monoallelic; Syndromic disease, MONDO:0002254) PMID:40322871 PMID:37043503
- IDUA: red, (biallelic; congenital myopathy MONDO:0019952) PMID:38982518
- ACTA1: green, (monoallelic; Myopathy, scapulohumeroperoneal	616852) PMID:28606400 PMID:25938801; (monoallelic; Congenital myopathy 2C, severe infantile, autosomal dominant, MIM# 620278) PMID:38666792; (both monoallelic and biallelic; Nemaline myopathy 3, autosomal dominant or recessive, MIM# 161800) PMID:19562689 PMID:15236405
- STAC3: green, (biallelic; Myopathy, congenital, Baily-Bloch, MIM#	255995) PMID:23736855 PMID:30168660; (biallelic; Congenital myopathy 13 (MIM#255995)) PMID:28411587 PMID:28777491
- MT-CO3: green, (mitochondrial; Mitochondrial disease MONDO:0044970, MT-CO3-related) PMID:20525945 PMID:11063732
- PSMF1: green, (biallelic; Arthrogryposis multiplex congenita 8, neurogenic type, MIM# 621695) PMID:41986367
- TDP1: amber, (biallelic; Spinocerebellar ataxia, autosomal recessive, with axonal neuropathy 1 , MIM# 607250) PMID:31182267 PMID:12244316
- NEK9: green, (biallelic; Lethal congenital contracture syndrome 10, MIM# 617022; Arthrogryposis, Perthes disease, and upward gaze palsy, MIM# 614262) PMID:26908619 PMID:21271645
- MYH7: green, (monoallelic; MYH7-related skeletal myopathy MONDO:0008050) PMID:38982518 PMID:15322983; (monoallelic; Laing distal myopathy (MIM#160500); Scapuloperoneal syndrome, myopathic type (MIM#181430)) PMID:27387980 PMID:20733148 | red, (both monoallelic and biallelic; Laing distal myopathy 160500; Myopathy, myosin storage, autosomal dominant 608358) PMID:29300372 PMID:30924982
- PSEN1: green, (monoallelic; Alzheimer disease, type 3, with spastic paraparesis and apraxia, MIM# 607822) PMID:33274538
- TMEM43: amber, (monoallelic; Emery-Dreifuss muscular dystrophy 7, autosomal dominant MONDO:0013677) PMID:21391237 PMID:30311943
- PRPS1: green, (x-linked; Charcot Marie Tooth disease, X linked recessive, 5, MIM#311070) PMID:17701900 PMID:24285972
- HNRNPA1 (heterogeneous nuclear ribonucleoprotein A1): green, (monoallelic; Myopathy, distal, 3, MIM# 610099; inclusion body myopathy with early-onset Paget disease with or without frontotemporal dementia 3 MONDO:0014179) PMID:23455423 PMID:27066560; (monoallelic; Amyotrophic lateral sclerosis 20 MIM#615426) PMID:23455423 PMID:34291734
- MTMR14: amber, (monoallelic; {Centronuclear myopathy, autosomal, modifier of} (MIM#160150)) PMID:20400459 PMID:20817957
- POR: green, (biallelic; Antley-Bixler syndrome with genital anomalies and disordered steroidogenesis, MIM#201750)
- ASXL1: green, (monoallelic; Bohring-Opitz syndrome , MIM#605039)
- POLG: green, (both monoallelic and biallelic; Mitochondrial DNA depletion syndrome 4B (MNGIE type) 613662; Mitochondrial recessive ataxia syndrome (includes SANDO and SCAE) 607459) PMID:30451971; (biallelic; Mitochondrial DNA depletion syndrome 4A (Alpers type), MIM# 203700) PMID:22006280; (biallelic; Mitochondrial recessive ataxia syndrome (includes SANDO and SCAE) 607459) PMID:20301791
- PI4KA: green, (biallelic; Neurodevelopmental syndrome with hypomyelinating leukodystrophy; Spastic paraplegia 84, autosomal recessive, MIM# 619621) | amber, (biallelic; Polymicrogyria, perisylvian, with cerebellar hypoplasia and arthrogryposis, MIM# 616531)
- CDO1: amber, (monoallelic; Neurodevelopmental disorder, MONDO:0700092) PMID:39949058
- ADSS1: green, (biallelic; adenylosuccinate synthetase-like 1-related distal myopathy MONDO:0018834) PMID:26506222 PMID:28268051; (biallelic; Nemaline myopathy MONDO:0018958) PMID:32646962
- PEX12: green, (biallelic; Peroxisome biogenesis disorder 3A (Zellweger), 614859; HMSN) PMID:24627108 PMID:33123925 | amber, (biallelic; Peroxisome biogenesis disorder 3A (Zellweger) - MIM#614859)
- CLP1: green, (biallelic; Pontocerebellar hypoplasia, type 10 (MIM#615803)) PMID:24766809 PMID:24766810
- MED27: green, (biallelic; Neurodevelopmental disorder with spasticity, cataracts, and cerebellar hypoplasia, MIM# 619286) PMID:33443317
- HINT1: green, (biallelic; Neuromyotonia and axonal neuropathy, autosomal recessive, MIM# 137200; Gamstorp-Wohlfart syndrome, MONDO:0007646) PMID:22961002 PMID:33663550
- SHMT2: green, (biallelic; Neurodevelopmental disorder with cardiomyopathy, spasticity, and brain abnormalities (NEDCASB), MIM#619121; Congenital microcephaly) PMID:33015733
- FDX2: green, (biallelic; Mitochondrial myopathy, episodic, with optic atrophy and reversible leukoencephalopathy MIM#251900) PMID:24281368 PMID:30010796 | amber, (biallelic; Mitochondrial myopathy, episodic, with optic atrophy and reversible leukoencephalopathy	(MIM#251900)) PMID:30010796 PMID:24281368
- LGALSL: amber, (unknown; amyotrophic lateral sclerosis MONDO:0004976) PMID:30940688
- POLR3A (RNA polymerase III subunit A): green, (biallelic; Spastic ataxia) PMID:31637490; (monoallelic; peripheral neuropathy, MONDO:0005244, POLR3A-related) PMID:31637490 PMID:30414627
- NOTCH3 (notch receptor 3): green, (biallelic; Neurodevelopmental disorder, MONDO:0700092) PMID:41196431 PMID:39191170
- AGL: green, (biallelic; Glycogen storage disease IIIa 232400; Glycogen storage disease IIIb 232400) PMID:20301788
- SLC22A5 (solute carrier family 22 member 5): green, (biallelic; Carnitine deficiency, systemic primary 212140) PMID:9916797 PMID:10072434
- VPS37A: amber, (biallelic; Spastic paraplegia 53, autosomal recessive, MIM# 614898, AR) PMID:22717650
- C1QBP: green, (biallelic; Progressive external opthalmoplegia; mitochondrial myopathy) PMID:32652806 PMID:28942965
- UCHL1: green, (monoallelic; Neurodegenerative disease, MONDO:0005559, UCHL1-related) PMID:35986737; (both monoallelic and biallelic; Spastic paraplegia 79A, autosomal dominant, MIM# 620221; Spastic paraplegia 79, autosomal recessive, 615491) PMID:23359680 PMID:3340629
- SNUPN: green, (biallelic; Muscular dystrophy, limb-girdle, autosomal recessive 29, MIM# 620793)
- DGAT2: amber, (monoallelic; Charcot-Marie-Tooth disease, MONDO:0015626, DGAT2-related) PMID:26786738
- ACAD9: green, (biallelic; Mitochondrial complex I deficiency due to ACAD9 deficiency 611126) PMID:30025539
- ERBB4: green, (monoallelic; Amyotrophic lateral sclerosis 19 MIM#615515) PMID:24119685 PMID:28889094
- MT-TQ: amber, (mitochondrial; Mitochondrial disease (MONDO:0044970), MT-TQ-related) PMID:11171912 PMID:10996779
- SCN11A: green, (monoallelic; Neuropathy, hereditary sensory and autonomic, type VII, MIM# 615548; MONDO:0014244) PMID:24036948 PMID:25118027; (monoallelic; Neuropathy, hereditary sensory and autonomic, type VII, MIM#	615548) PMID:27503742 PMID:25118027
- TRMT1L: red, (biallelic; Neurodevelopmental disorder, MONDO:0700092, TRMT1L-related) PMID:39786990
- RAPSN: green, (biallelic; Myasthenic syndrome, congenital, 11, associated with acetylcholine receptor deficiency, 616326; acute respiratory crises) PMID:11791205 PMID:14504330; (biallelic; Fetal akinesia deformation sequence 2 MIM# 618388; AChR deficiency) PMID:18179903 PMID:18252226
- HSPB3: red, (monoallelic; Neuronopathy, distal hereditary motor, type IIC, MIM# 613376) PMID:20142617 PMID:27549087
- EBP: green, (other; Chondrodysplasia punctata, X-linked dominant, MIM# 302960) PMID:21634086 PMID:24704792
- COA7: green, (biallelic; Spinocerebellar ataxia, autosomal recessive, with axonal neuropathy 3, MIM#618387) PMID:29718187 PMID:27683825
- CYP7B1: green, (biallelic; Spastic paraplegia 5A, autosomal recessive, MIM# 270800) PMID:9802883 PMID:18252231; (biallelic; Spastic paraplegia 5A, autosomal recessive, MIM#	270800) PMID:19439420 PMID:18252231
- KLHL9 (kelch like family member 9): amber, (monoallelic; distal myopathy MONDO:0018949) PMID:20554658 PMID:40818927
- ATL1: green, (both monoallelic and biallelic; Hereditary sensory neuropathy type ID, MIM 613708; Spastic paraplegia 3A, MIM 182600) PMID:16401858 PMID:16537571; (monoallelic; Spastic paraplegia 3A, autosomal dominant MIM#182600) PMID:16765570; (monoallelic; Neuropathy, hereditary sensory, type ID , MIM#613708; MONDO:0013381) PMID:21194679 PMID:24604904
- SLC35A3: green, (biallelic; Arthrogryposis, impaired intellectual development, and seizures, OMIM #615553)
- SLC6A9: green, (biallelic; Glycine encephalopathy with normal serum glycine, MIM#617301; arthrogryposis) PMID:27773429 PMID:27481395
